negative regulation of SCF-dependent proteasomal ubiquitin-dependent catabolic process
Xenopus tropicalis, Gene Ontology annotations

Any process that stops or decreases the rate, frequency or extent of SCF-dependent proteasomal ubiquitin-dependent protein catabolic process, the chemical reactions and pathways resulting in the breakdown of a protein or peptide by hydrolysis of its peptide bonds, initiated by the covalent attachment of ubiquitin, with ubiquitin-protein ligation catalyzed by an SCF (Skp1/Cul1/F-box protein) complex, and mediated by the proteasome.

Identifier: GO:0062026
Parent terms: is a negative regulation of proteasomal ubiquitin-dependent protein catabolic process; is a regulation of SCF-dependent proteasomal ubiquitin-dependent protein catabolic process
Regulates: negatively regulates SCF-dependent proteasomal ubiquitin-dependent protein catabolic process
Aspect: biological process
Evidence codes: IBA biological aspect of ancestor

Genes annotated directly (1):
- styx (serine/threonine/tyrosine interacting protein): involved in, IBA
